# prefoldin complex (GO:0016272)

Organism: Mus musculus
Source: miEAA, GO Annotations indirect mature

microRNAs (3):
mmu-miR-26a-5p, mmu-miR-340-5p, mmu-miR-9-5p
